Set: gamma-delta T cell receptor complex
Species: Homo sapiens
Database: Enrichr library Jensen COMPARTMENTS
Set type: proteins located in a subcellular compartment
Resource: http://compartments.jensenlab.org/

Genes (131):
- PBX3 (PBX homeobox 3)
- CCL3 (C-C motif chemokine ligand 3)
- CD8A (CD8 subunit alpha)
- IL2RA (interleukin 2 receptor subunit alpha)
- SLAMF1 (signaling lymphocytic activation molecule family member 1)
- CD200R1 (CD200 receptor 1)
- ACKR2 (atypical chemokine receptor 2)
- BTN3A1 (butyrophilin subfamily 3 member A1)
- CD1C (CD1c molecule)
- MICA (MHC class I polypeptide-related sequence A)
- GZMB (granzyme B)
- CCL4 (C-C motif chemokine ligand 4)
- KLRC1 (killer cell lectin like receptor C1)
- ITGAV (integrin subunit alpha V)
- PTPRC (protein tyrosine phosphatase receptor type C)
- SPN (sialophorin)
- CD80 (CD80 molecule)
- IL1B (interleukin 1 beta)
- IL9 (interleukin 9)
- IL23A (interleukin 23 subunit alpha)
- HLA-E (major histocompatibility complex, class I, E)
- CD5 (CD5 molecule)
- NCR1 (natural cytotoxicity triggering receptor 1)
- BTN3A2 (butyrophilin subfamily 3 member A2)
- KLRD1 (killer cell lectin like receptor D1)
- HAUS3 (HAUS augmin like complex subunit 3)
- CD3G (CD3 gamma subunit of T-cell receptor complex)
- CCL5 (C-C motif chemokine ligand 5)
- CTLA4 (cytotoxic T-lymphocyte associated protein 4)
- HCST (hematopoietic cell signal transducer)
- DMAP1 (DNA methyltransferase 1 associated protein 1)
- TIA1 (TIA1 cytotoxic granule associated RNA binding protein)
- SELL (selectin L)
- IL4 (interleukin 4)
- IFNG (interferon gamma)
- ITGAE (integrin subunit alpha E)
- CD27 (CD27 molecule)
- IL10 (interleukin 10)
- PROCR (protein C receptor)
- TNF (tumor necrosis factor)
- DOCK2 (dedicator of cytokinesis 2)
- MRAP (melanocortin 2 receptor accessory protein)
- CD2 (CD2 molecule)
- LCK (LCK proto-oncogene, Src family tyrosine kinase)
- NCAM1 (neural cell adhesion molecule 1)
- NT5C (5', 3'-nucleotidase, cytosolic)
- ITGAX (integrin subunit alpha X)
- IFNA2 (interferon alpha 2)
- CD48 (CD48 molecule)
- CD69 (CD69 molecule)
- IL2 (interleukin 2)
- KLRC2 (killer cell lectin like receptor C2)
- CR2 (complement C3d receptor 2)
- RBP3 (retinol binding protein 3)
- KLRB1 (killer cell lectin like receptor B1)
- CD276 (CD276 molecule)
- CFDP1 (chromatin remodeling protein CFDP1)
- CD38 (CD38 molecule)
- FOXP3 (forkhead box P3)
- CD1D (CD1d molecule)
- PDLIM4 (PDZ and LIM domain 4)
- SELE (selectin E)
- MICB (MHC class I polypeptide-related sequence B)
- GNG8 (G protein subunit gamma 8)
- HSPA14 (heat shock protein family A (Hsp70) member 14)
- ITGAM (integrin subunit alpha M)
- IL17F (interleukin 17F)
- B2M (beta-2-microglobulin)
- B3GAT1 (beta-1,3-glucuronyltransferase 1)
- PTCRA (pre T cell antigen receptor alpha)
- KIR2DL3 (killer cell immunoglobulin like receptor, two Ig domains and long cytoplasmic tail 3)
- CD86 (CD86 molecule)
- HSPD1 (heat shock protein family D (Hsp60) member 1)
- CXCR3 (C-X-C motif chemokine receptor 3)
- CD4 (CD4 molecule)
- CCL25 (C-C motif chemokine ligand 25)
- FGF7 (fibroblast growth factor 7)
- CD6 (CD6 molecule)
- CD44 (CD44 molecule (IN blood group))
- FASLG (Fas ligand)
- CCR9 (C-C motif chemokine receptor 9)
- CD40LG (CD40 ligand)
- FBXO10 (F-box protein 10)
- CD19 (CD19 molecule)
- CCR7 (C-C motif chemokine receptor 7)
- FCGR3A (Fc gamma receptor IIIa)
- SIRPA (signal regulatory protein alpha)
- MDFI (MyoD family inhibitor)
- IL17A (interleukin 17A)
- DDX41 (DEAD-box helicase 41)
- FCGR3B (Fc gamma receptor IIIb)
- RAG2 (recombination activating 2)
- IL6 (interleukin 6)
- PKNOX1 (PBX/knotted 1 homeobox 1)
- BRS3 (bombesin receptor subtype 3)
- ITGAL (integrin subunit alpha L)
- NOTCH1 (notch receptor 1)
- CD1B (CD1b molecule)
- GZMA (granzyme A)
- ICAM1 (intercellular adhesion molecule 1)
- KIR2DL1 (killer cell immunoglobulin like receptor, two Ig domains and long cytoplasmic tail 1)
- GNLY (granulysin)
- ID3 (inhibitor of DNA binding 3)
- THY1 (Thy-1 cell surface antigen)
- MAGEA4 (MAGE family member A4)
- HOXB3 (homeobox B3)
- TGFB1 (transforming growth factor beta 1)
- CD320 (CD320 molecule)
- KIT (KIT proto-oncogene, receptor tyrosine kinase)
- IL7R (interleukin 7 receptor)
- IL5 (interleukin 5)
- IL7 (interleukin 7)
- CD7 (CD7 molecule)
- KLRG1 (killer cell lectin like receptor G1)
- XCL1 (X-C motif chemokine ligand 1)
- ITK (IL2 inducible T cell kinase)
- RP9 (RP9 pre-mRNA splicing factor)
- RAG1 (recombination activating 1)
- SLAMF6 (SLAM family member 6)
- EOMES (eomesodermin)
- CXCL10 (C-X-C motif chemokine ligand 10)
- KIR3DL1 (killer cell immunoglobulin like receptor, three Ig domains and long cytoplasmic tail 1)
- IL15 (interleukin 15)
- CD163 (CD163 molecule)
- TNFRSF8 (TNF receptor superfamily member 8)
- CD3D (CD3 delta subunit of T-cell receptor complex)
- BTN3A3 (butyrophilin subfamily 3 member A3)
- BTNL9 (butyrophilin like 9)
- RIT1 (Ras like without CAAX 1)
- BTN1A1 (butyrophilin subfamily 1 member A1)
- FCER1G (Fc epsilon receptor Ig)
